GO term: Delta14-sterol reductase activity
Species: Homo sapiens
Database: Gene Ontology annotations
Description: Catalysis of the reaction: NADP+ + 4,4-dimethyl-5-alpha-cholesta-8,24-dien-3-beta-ol = NADPH + H+ + 4,4-dimethyl-5-alpha-cholesta-8,14,24-trien-3-beta-ol.
Identifier: GO:0050613
Synonyms: C-14 sterol reductase activity; D14-sterol reductase activity; sterol C-14 reductase activity
Parent terms: is a oxidoreductase activity, acting on the CH-CH group of donors, NAD or NADP as acceptor
Aspect: molecular function
Evidence codes: EXP inferred from experiment; IBA biological aspect of ancestor; IDA direct assay; IEA electronic annotation; IMP mutant phenotype; ISS sequence or structural similarity; TAS traceable author statement

Genes annotated directly (2):
- LBR (lamin B receptor): enables, IMP PMID:12618959; IDA PMID:16784888; IMP PMID:21327084; IMP PMID:27336722; 4 more
- TM7SF2 (transmembrane 7 superfamily member 2): enables, EXP PMID:16784888; IDA PMID:16784888; TAS; IEA; 2 more
